Organism: Sus scrofa
Source: Gene Ontology annotations
Aspect: molecular function
Evidence codes: IEA electronic annotation

Genes annotated directly (2):
- TPRG1L (tumor protein p63 regulated 1 like): enables, IEA
- YKT6 (YKT6 v-SNARE homolog): enables, IEA

GO term: vesicle docking activity
The binding activity of a protein that directly mediates the stable attachment of a transport vesicle to a target membrane, bringing the two membranes into close apposition.
Identifier: GO:0160321
Parent terms: is a membrane-membrane adaptor activity
